GO term: osmosensory signaling pathway via Sho1 osmosensor
Species: Candida albicans SC5314
Database: Gene Ontology annotations
Description: The series of molecular signals generated in response to osmotic change, as mediated through a Sho1 osmosensor system.
Identifier: GO:0007232
Synonyms: osmosensory signalling pathway via Sho1 osmosensor; signal transduction during osmotic stress via Sho1 osmosensor
Parent terms: is a osmosensory signaling pathway
Aspect: biological process
Evidence codes: IBA biological aspect of ancestor; IGI genetic interaction; IMP mutant phenotype

Genes annotated directly (2):
- SSU81 (osmosensor): acts upstream of or within, IGI with CGD:CAL0001641, CGD:CAL0002931 PMID:16287872; IMP PMID:16287872
- MSB2 (Msb2p): involved in, IBA
